sulfur compound metabolic process
Rattus norvegicus, Gene Ontology annotations

The chemical reactions and pathways involving the nonmetallic element sulfur or compounds that contain sulfur, such as the amino acids methionine and cysteine or the tripeptide glutathione.

Identifier: GO:0006790
Synonyms: sulfur metabolism; sulphur metabolic process; sulphur metabolism
Parent terms: is a metabolic process
Child terms with annotated genes: sulfur amino acid metabolic process (33); sulfate assimilation (3); acyl-CoA metabolic process (89); glutathione metabolic process (71); biotin metabolic process (3); lipoate metabolic process (2); coenzyme A metabolic process (18); thiocyanate metabolic process (1); sulfur oxidation (6); sulfide oxidation (2); alkanesulfonate metabolic process (12); S-methylmethionine metabolic process (2); penicillin metabolic process (1); thiamine-containing compound metabolic process (7); sulfur compound biosynthetic process (88); sulfur compound catabolic process (34); S-adenosylmethionine metabolic process (36); 3'-phosphoadenosine 5'-phosphosulfate metabolic process (9); dihydrolipoamide metabolic process (1); sulfation (28); hydrogen sulfide metabolic process (3)
Aspect: biological process
Evidence codes: IBA biological aspect of ancestor; IEA electronic annotation; IEP expression pattern; ISO sequence orthology; TAS traceable author statement

Genes annotated directly (14):
- Arsg (arylsulfatase G): involved in, ISO
- Cdo1 (cysteine dioxygenase type 1): involved in, IEA
- Chst1 (carbohydrate sulfotransferase 1): involved in, IBA; ISO
- Chst2 (carbohydrate sulfotransferase 2): involved in, IBA; ISO
- Chst3 (carbohydrate sulfotransferase 3): involved in, TAS PMID:15324304; IBA; ISO
- Chst4 (carbohydrate sulfotransferase 4): involved in, IBA; IEA; ISO
- Chst6 (carbohydrate sulfotransferase 6): involved in, IBA; IEA; ISO
- Chst7 (carbohydrate sulfotransferase 7): involved in, IBA; IEA; ISO
- Chst8 (carbohydrate sulfotransferase 8): involved in, ISO
- Chst9 (carbohydrate sulfotransferase 9): involved in, IEA; ISO
- Pax8 (paired box 8): involved in, IEP PMID:12237116
- Sult1c3 (sulfotransferase family 1C member 3): acts upstream of or within, ISO | involved in, ISO
- Sult4a1 (sulfotransferase family 4A, member 1): acts upstream of or within, ISO
- Suox (sulfite oxidase): involved in, IBA; IEA

Further genes annotated to more specific terms (276):
Aaas, Abcc1, Abcc2, Abcd1, Acaa2, Acaca, Acacb, Acadsb, Acat1, Acat2, Acly, Acnat1, Acnat2, Acot1, Acot11, Acot12, Acot2, Acot3, Acot4, Acot5, Acot7, Acot8, Acot9, Acp3, Acsl1,
Acsl3, Acsl4, Acsl5, Acsl6, Acsm2, Acsm3, Acsm4, Acsm5, Acss1, Acss2, Adi1, Ado, Agxt, Ahcy, Ahcyl1, Amd1, Apip, Arl6ip5, Baat, Bckdha, Bckdhb, Bhmt, Bhmt2, Blmh, Bphl,
Btd, Cacna1a, Cbs, Ces1f, Cesl1, Chac1, Chac2, Chsy1, Cndp2, Coasy, Cps1, Crot, Cryaa, Cryab, Cs, Csad, Cth, Ctns, Cyp3a2, Dbt, Dcakd, Dgat1, Dgat2, Dip2a, Dlat,
Dld, Dlst, Dot1l, Dpep1, Dpep2, Elovl1, Elovl3, Elovl4, Elovl5, Elovl6, Elovl7, Enoph1, Enpp1, ENSRNOG00000063631, ENSRNOG00000063861, Ethe1, Ext1, Ext2, Fabp1, Far1, Far2, Fasn, Fitm2, Fmo1, Fmo2,
Fmo3, Fmo6, G6pd, Gal3st2, Gamt, Gcdh, Gclc, Gclm, Ggt1, Ggt5, Ggt6, Ggt7, Ghr, Glo1, Glyat, Gnmt, Gpam, Gpat4, Gpx1, Gsr, Gss, Gsta1, Gsta2, Gsta3, Gsta4,
Gsta5, Gsta6, Gstk1, Gstm1, Gstm2, Gstm4, Gstm5, Gstm5l, Gstm7, Gsto1, Gsto2, Gstp1, Gstp3, Gstt1, Gstt2, Gstt3, Gstt4, Gstz1, Hagh, Hbb-b1, Hlcs, Hmgcl, Hmgcr, Hmgcs1, Hmgcs2,
Hmgn5, Hmgn5b, Hnf4a, Hnmt, Hpgds, Hs3st3a1, Hs3st3b1, Hsd17b4, Idh1, Inmt, Kmt5a, Kmt5al1, Lias, LOC120093086, LOC120099768, LOC134480322, LOC134480324, LOC134485278, Lpo, Mars1, Mat1a, Mat2a, Mat2al1, Mat2b, Mccc2,
Mcee, Mettl1, Mettl14, Mettl16, Mgst1, Mgst2, Mical1, Mical2, Mical3, Mlycd, Mmachc, Mmut, Mpc1, Mpc2, Mpst, Mri1, Mtap, Mthfd1, Mthfd1-ps1, Mthfr, Mtr, Mtrr, Mvd, Mvk, Nat8,
Ndp, Nfe2l1, Nit1, Nit2, Nme1, Nnmt, Nox1, Nox4, Nudt19, Nudt7, Nudt8, Ogdh, Oplah, Oxsm, Pank1, Pank2, Pank3, Pank4, Papss1, Papss2, Pcca, Pcmt1, Pdha1, Pdha2, Pdhb,
Pdhx, Pdk4, Pemt, Phgdh, Pmvk, Ppcdc, Ppcs, Prmt1, Pter, Setd7, Setdb1, Slc19a2, Slc19a3, Slc1a1, Slc1a2, Slc25a19, Slc25a19l1, Slc5a6, Slc7a11, Smyd3, Snca, Sod1, Sod2, Sqor, Stat5a,
Stat5b, Sucla2, Suclg1, Suclg2, Sult1a1, Sult1b1, Sult1c2, Sult1c2a, Sult1c2al1, Sult1d1, Sult1e1, Sult2a1, Sult2a2, Sult2a6, Sult2b1, Sult5a1, Sult6b1, Sult6b2, Suv39h1, Suv39h2, Them5, Thtpa, Tpk1, Tpst2, Txnrd3,
Vnn1
